SOX11 (SRY-box transcription factor 11)
Homo sapiens, ChEA3 tissue library, innate immunity

Content: genes co-expressed with the factor in samples of this tissue

Co-expressed genes (300):
RUNX1T1 ZIC1 DCX PPFIA2 PAK3 FNBP1L RBFOX2 PFN2 MAP2 KIF21A CHL1 MAP6 NOVA1 ROBO2 GPM6B POU3F2 TMEM178B ELAVL2 KIF3A CASK GRIA4 KIAA0408 ABI2 EBF2 NFIA
CXADR NMNAT2 SERTAD4 SEMA6A SLC35F1 RAB3C MAGI1 VANGL2 NREP CTNND2 TMEFF1 CDH2 CACNA2D1 MAPK10 RP3-403A15.5 NFIB DDAH1 ADGRB3 DACH1 POU3F4 EBF3 KIF5C TCAF1 FAM171A1 GNG2
KIAA1549L NUDT11 IRX2 GRIA3 DPYSL3 MTURN CSRNP3 NOL4 ASXL3 SOX9 SNAP91 CD24 CNTN1 KIF5A NRXN1 SCHIP1 RBFOX1 TUBB2B PTPRD PNMA2 DLG2 PEG3 FIBIN PHF21B WNK3
RGMB MN1 NEO1 NPAS3 MYT1L ST8SIA2 SOX1 RCN2 ANK2 NAP1L3 DCLK2 ADCY1 MORN4 STOX2 ROBO1 DCLK1 CASD1 CACHD1 THSD7A B3GALNT1 MAP9 SCN3B MYEF2 POU3F3 CADPS
RCOR2 ARFGEF3 NHLH2 TMEM35A DPP10 GRIA2 UNC5D NDRG4 HTATSF1 SCN3A RFX4 SOX4 ARHGAP21 GPR161 POU4F1 PAX3 TTC3 RP11-382A20.3 FEZ1 NEUROD6 MBOAT2 MYH10 ZNF536 NCAN PGAP1
EN1 FAT3 KIAA1549 FLRT3 DZIP1 ST8SIA1 CLVS2 WNT7A ADGRL3 WNT3 USP22 LRRC4C PCDHB10 MAGI3 SCD5 ZNF711 GRIN2B HSDL1 PPP1R9A HMGN1 FZD3 GPM6A AUTS2 NAPB REEP1
SOBP MAP1B FGF11 NTM DIRAS1 LRATD1 TFAP2B GRIA1 ZIC3 TMEFF2 RUFY3 PCDH10 CPLX2 LRRC7 CRMP1 ID4 GOLGA2P10 NOVA2 TUB NRG3 TRIM2 AKAP6 SYT1 SYT11 NSG2
SORBS1 NUDT3 PTN PGAP4 PPP1R3C KIF26B CASTOR3P NAP1L2 SLC17A6 NOS1AP DIRAS3 NBEA ZIC2 FSTL5 SIX2 MCF2L ANKRD50 ARK2C PRR36 ZNF608 AGAP1 RFX3 PPP2R2B ADCYAP1 RCN1
SGCB CTNNA2 KCNQ2 CDK5R1 CBX1 PCDHB2 KIF3C KLHDC8A SMARCA1 PCDHGB7 NEUROG2 NLGN4X SLAIN1 SPTBN1 RAB6B TMEM47 MMP16 CNTN4 FAM171B TSPAN5 PDZRN3 BCL11B ELAVL4 PKIA ADCYAP1R1
PHYHIPL MEX3A AFDN PAK5 ZIC4 FRRS1L SYT13 MID1 IGDCC4 NCAM2 ARHGEF25 EFNB3 SCAMP1 SDK1 MEGF10 PLPPR4 NADK2 BNIP3 NR2F2 TMEM132C AKT3 CNTN2 PIK3R3 LRRN1 CRISPLD1
SNCAIP PTPN21 PNMA8A GPC2 NYAP1 SV2A PAM KLC1 GPRASP1 CACNG8 PIP4K2B FHOD3 KLF7 LRCH2 ZNF532 FIGN MPP2 CXXC4 SEPTIN3 TRIM9 CRB2 DLG3 ADGRL2 PEG10 DPYSL5
LMX1B DBN1 TMTC4 DYNC1LI2 MSL1 NUDT10 CFDP1 TRAM1L1 CNN3 BEX1 EPB41L4B SCRN1 ENAH TJP1 PARD3B NLGN3 ST6GAL2 ERBB4 SCN2A IL17RD RAB9B KAZN TOX3 MAGEF1 DAB1
